Phenotype: increased stop codon readthrough
Species: Schizosaccharomyces pombe
Database: PomBase single-locus phenotype annotations
Description: A metabolism phenotype observed in the vegetative growth phase of the life cycle in which translational readthough of a stop codon increases during cytoplasmic translation.
Identifier: FYPO:0008130
Parent terms: is a abnormal cytoplasmic translation

Genes whose perturbation gives this phenotype (1):
- sup3 (tRNA-Ser): sup3-G35C (nucleotide_mutation, Not assayed or wild type, reporter gene assay) PMID:37805140
